TG(20:3(5Z,8Z,11Z)/22:5(4Z,7Z,10Z,13Z,16Z)/22:4(7Z,10Z,13Z,16Z))
Homo sapiens, Harmonizome dataset HMDB Metabolites of Enzymes

Link: http://www.hmdb.ca/metabolites/HMDB51274
Set type: metabolite
Association: protein-metabolite associations by manual literature curation
Measurement: association by literature curation

Genes (34):
- APOA1 (apolipoprotein A1)
- APOA4 (apolipoprotein A4)
- APOA5 (apolipoprotein A5)
- APOB (apolipoprotein B)
- APOC3 (apolipoprotein C3)
- APOE (apolipoprotein E)
- CD36 (CD36 molecule (CD36 blood group))
- CEL (carboxyl ester lipase)
- CES1 (carboxylesterase 1)
- CETP (cholesteryl ester transfer protein)
- CPT1A (carnitine palmitoyltransferase 1A)
- CPT1B (carnitine palmitoyltransferase 1B)
- CPT2 (carnitine palmitoyltransferase 2)
- DGAT1 (diacylglycerol O-acyltransferase 1)
- DGAT2 (diacylglycerol O-acyltransferase 2)
- LIPA (lipase A, lysosomal acid type)
- LIPC (lipase C, hepatic type)
- LIPE (lipase E, hormone sensitive type)
- LIPF (lipase F, gastric type)
- LIPG (lipase G, endothelial type)
- LPL (lipoprotein lipase)
- MGLL (monoglyceride lipase)
- MOGAT1 (monoacylglycerol O-acyltransferase 1)
- MOGAT2 (monoacylglycerol O-acyltransferase 2)
- MOGAT3 (monoacylglycerol O-acyltransferase 3)
- MTTP (microsomal triglyceride transfer protein)
- P4HB (prolyl 4-hydroxylase subunit beta)
- PLB1 (phospholipase B1)
- PNLIP (pancreatic lipase)
- PNLIPRP1 (pancreatic lipase related protein 1)
- PNLIPRP2 (pancreatic lipase related protein 2 (gene/pseudogene))
- PNPLA3 (patatin like domain 3, 1-acylglycerol-3-phosphate O-acyltransferase)
- PNPLA4 (patatin like domain 4, phospholipase and triacylglycerol lipase)
- SLC27A1 (solute carrier family 27 member 1)
